GO term: ooplasm
Species: Mus musculus
Database: Gene Ontology annotations
Description: The cytoplasm of an ovum.
Identifier: GO:1990917
Parent terms: is a cytoplasm
Child terms with annotated genes: cytoplasmic lattice (5)
Aspect: cellular component
Evidence codes: IDA direct assay; IEA electronic annotation; ISO sequence orthology

Genes annotated directly (5):
- Scaper (S phase cyclin A-associated protein in the ER): located in, IDA PMID:32510560
- Hsp90ab1 (heat shock protein 90 alpha (cytosolic), class B member 1): located in, ISO
- Pgam1 (phosphoglycerate mutase 1): located in, ISO
- Padi6 (peptidyl arginine deiminase, type VI): is active in, IDA PMID:38453481
- Pgam2 (phosphoglycerate mutase 2): located in, ISO; IEA

Further genes annotated to more specific terms (4):
Nlrp5, Tle6, Khdc3, Ooep
